Organism: Xenopus tropicalis
Source: Gene Ontology annotations
Aspect: biological process
Evidence codes: IBA biological aspect of ancestor

Genes annotated directly (1):
- cntrob (centrobin, centriole duplication and spindle assembly protein): involved in, IBA

Further genes annotated to more specific terms (3):
aurka, nde1, ndel1

GO term: centrosome separation
The process in which duplicated centrosome components move away from each other. The centriole pair within each centrosome becomes part of a separate microtubule organizing center that nucleates a radial array of microtubules called an aster. The two asters move to opposite sides of the nucleus to form the two poles of the mitotic spindle.
Identifier: GO:0051299
Parent terms: is a cell cycle process; part of centrosome cycle
Child terms with annotated genes: mitotic centrosome separation (3)
